# plastid-encoded plastid RNA polymerase complex A

Organism: Homo sapiens
Source: Enrichr library Jensen COMPARTMENTS
Set type: proteins located in a subcellular compartment
Resource: http://compartments.jensenlab.org/

Genes (100):
MDH1, TALDO1, PRTN3, GRM7, TNS3, ENPEP, MAPK10, LDHA, GOT1, SHMT1, ADK, PCK2, AK1, GPT2, HTRA1, GRIA3, MIER1, PEPD, FAP, GRN, ABHD16A, GLO1, MPI, LYPD4, ESD,
OMA1, LAP3, DAZAP2, AHSG, GSR, GART, PRTG, CMPK1, PGM1, G6PD, EARS2, NDUFAB1, ITPA, VPS45, FUCA1, ALB, TPI1, GPI, DRAM1, CLPS, FDX1, PTBP2, MDH2, KRT15, TK1,
STX5, LDHB, DDX21, NT5C, ACSBG1, HCRTR1, GRIA4, PMPCB, SHMT2, ANPEP, PGD, ADA, MMRN2, BDKRB2, KANSL3, NEGR1, SART1, MAST4, ADH1A, F13B, CTSE, LIPA, AK2, GRIK5, C5AR1,
SCN2A, NLRP4, SOD1, NOA1, RCC2, BDH1, RHAG, LYZ, ACP1, GRIA1, LDHC, MYBL1, AGBL2, PGM3, ME1, ARX, PGC, GPT, HNRNPL, ECM1, DSPP, SLC17A5, IDH1, PGM2, GRIK2
